Organism: Xenopus laevis
Source: Gene Ontology annotations
Aspect: biological process
Evidence codes: IEA electronic annotation

Genes annotated directly (1):
- rbks.L (ribokinase L homeolog): acts upstream of or within, IEA

Further genes annotated to more specific terms (171):
aco2.L, aco2.S, agl.L, agl.S, aldh1l1.L, aldoa.L, aldoa.S, aldob.L, aldob.S, aldoc.L, bpgm.L, bpgm.S, coq10a.L, coq10a.S, coq10b.L, cox4i1.S, cox4i2.L, cox4i2.S, cox5a.L, cox5a.S, cox5b.2.L, cox5b.L, cox5b.S, cox6a1.L, cox6a1.S,
cox6a2.L, cox6c.L, cox6c.S, cox7a2.L, cox7a2.S, cox7a2l.L, cox7b.L, cox7b.S, cox7c.L, cox7c.S, cs.L, cs.S, dlat.L, dld.L, dld.S, dlst.L, dlst.S, eno1.L, eno1.S, eno3.L, eno4.L, epm2a.L, etfdh.L, fdx1.L, fdx1.S,
fdx1l.2.L, fdx2.L, foxk2.L, g6pd.L, gapdh.L, gapdh.S, gbe1.L, gbe1.S, gck.L, gpi.L, gpi.S, gyg1.L, gyg1.S, gyg2.L, gys1.L, h6pd.L, h6pd.S, hk1.L, hk3.L, hk3.S, hkdc1.L, hkdc1.S, idh3a.L, idh3a.S, idh3b.S,
idh3g.S, mdh2.L, mdh2.S, mtfr1.L, mtfr1.S, mtfr1l.L, mtfr2.L, ndufa10.L, ndufa10.S, ndufa11.L, ndufa11.S, ndufa5.L, ndufa5.S, ndufa7.L, ndufa7.S, ndufa8.L, ndufa8.S, ndufb3.L, ndufb3.S, ndufb6.L, ndufb6.S, ndufb8.L, ndufb8.S, ndufb9.L, ndufb9.S,
ndufc2.S, ndufs1.L, ndufs1.S, ndufs4.L, ndufs4.S, ndufv1.L, ndufv2.L, ogdhl.L, pdha1.L, pdha1.S, pdhb.L, pdhb.S, pdhx.L, pdhx.S, pfkm.L, pfkm.S, pfkp.L, pfkp.S, pgam1.L, pgam1.S, pgam2.L, pgam2.S, pgd.L, pgk1.L, pgk1.S,
pgls.L, pgls.S, phka1.L, phka2.L, phka2.S, phkb.S, phkg1.L, phkg1.S, phkg2.L, pklr.L, pklr.S, pkm.L, pkm.S, ppp1r3c.L, ppp1r3c.S, pygl.L, pygl.S, rpe.S, rpia.L, sdha.L, sdha.S, sdhaf2.S, sdhb.L, sdhb.S, sdhc.S,
sdhd.L, sdhd.S, shpk.L, shpk.S, sucla2.L, sucla2.S, suclg1.S, suclg2.L, taldo1.L, tpi1.L, tpi1.S, ugp2.L, ugp2.S, uqcc3.L, uqcr10.S, uqcrb.L, uqcrb.S, uqcrh.L, uqcrh.S, uqcrq.S, wdr93.L

GO term: generation of precursor metabolites and energy
The chemical reactions and pathways resulting in the formation of precursor metabolites, substances from which energy is derived, and any process involved in the liberation of energy from these substances.
Identifier: GO:0006091
Parent terms: is a metabolic process
Child terms with annotated genes: glycolytic process (38); NADPH regeneration (12); pentose-phosphate shunt, non-oxidative branch (1); energy derivation by oxidation of organic compounds (149); electron transport chain (58)
